Relations of Homo sapiens KXD1 in MSigDB transcription factor motif sets, through Pathway Commons

KXD1 has its expression controlled by CREB1; ELK1; GABPA; GABPB2.